HOXB8 (homeobox B8)
Homo sapiens, ChEA3 tissue library, upper GI

Content: genes co-expressed with the factor in samples of this tissue

Co-expressed genes (300):
AC093698.1, RP4-581O6.1, RP11-511H9.3, MTND2P8, RP1-199J3.5, RP5-890O15.3, AC010646.3, AC093106.4, ZNF831, CTD-2287O16.1, HACD1, RAB38, FAM197Y9, UBE2J2, RP11-302F12.1, SNX31, DMBX1, CCL19, RP11-529H20.3, SNURF, RCAN2, HINT1P1, TIMM8AP1, BP-2168N6.3, RP11-603J24.7,
RP11-366M4.15, BRMS1L, RPS20P5, HELT, RPL12P25, TSEN15P1, TIPIN, ACSL1, RPL23AP89, TMIGD1, HMG20B, RAC2, UCN3, TTR, DDHD2, CLUHP4, RP11-170N16.1, RPL21P66, MUTYH, ZNF728, JTBP1, SLC38A8, AC019129.1, RP11-211A18.1, CTC-425K20.1,
GNE, PREB, SIGLEC15, AC006548.19, CTA-242H14.1, GFRAL, IGFBPL1, DEPP1, ZBTB17, CTD-2267D19.4, C12orf42, BTG2, RP11-529A4.7, ARHGEF39, WNT11, MTATP8P2, AC009362.2, ZBED5, NKX2-2, MRPS31P4, ATP6V0C, DTL, DHDDS, CTC-454I21.3, RP11-69M1.4,
MCM5, RP1-228H13.1, SMPDL3A, FYTTD1, AC079250.1, ABCC11, PKNOX2, C1orf105, WDR93, ANKLE1, CLEC4G, SFMBT2, FBXO2, HNRNPA1P76, NOC4L, INSM1, BBS10, SEC14L5, ZNG1F, HEPACAM2, TMEM219, DDX53, EGF, ADGRL4, MORF4L1P1,
CBX1, SLC35F3, NEUROD1, RPL34P31, RP11-1070A24.1, SLC36A2, GPR160, SNX6, RPL17P41, KIAA0825, RPL7L1P10, PRKACB, RP11-1099M24.7, MT1F, MTND6P22, RFX6, RECQL4, FOXD4L5, AC105402.3, MAP1LC3C, EOLA2, ZNF213, PLAA, RPS26P15, OCEL1,
RPL34P33, NPAS4, MRM1, PPP4R4, ARHGAP22, AC005480.1, WDCP, GHRL, PRKCG, EMILIN1, FOXA2, ATP5F1EP2, CTAGE9, TOM1, LRRC37BP1, CADM4, ZNF322P1, SAP30, HSD17B1, TIPRL, SCML2, ASIP, WDR41, LRRCC1, BDH2P1,
DYNLL1P3, RP11-261C10.8, YME1L1P1, RP5-1119A7.11, AP000654.5, RP11-972K6.1, DNAJC19P9, FKBP4P6, THAP2, RP5-972B16.2, CEP63, SP2, PGAM4, BTBD17, TSPYL2, FMO4, RP11-481K16.2, RP11-1217F2.9, GOT1, CTD-2245F17.3, IGHV3-13, TBL1X, RP11-320L11.2, YWHAZP3, RP11-19N8.2,
GALNT5, RAB43P1, RP11-551L14.4, FASTK, RP11-760D2.13, RSPO3, TRAF3IP3, PA2G4, CYP2B6, INIP, AFG2A, RP11-438J1.1, RP4-620F22.3, NUP42, EGR4, PNRC2P1, MAS1, C12orf75, RPL5P1, TBCC, RP11-849F2.10, PCDHGC5, AL691477.1, CMTR2, SNAI2,
STX16, ECM2, ZKSCAN1, SGPL1, KRT8P39, RP11-64B16.2, PRXL2C, BCAT1, USP44, ZNF20, FGFBP3, LIPJ, PNPT1P1, ANGPTL1, HRCT1, DNAJA4, PCDHAC1, EXD1, RGPD5, ANXA13, VWA5B2, NPHP4, NUDT12, MTCO3P12, FBXO8,
CERKL, NLRP12, DDIT3, SLC41A1, CTD-2192J16.24, LRRC28, THOC7, ARPC4, ZNF253, MYPN, SLC27A5, CHIA, DAXX, CC2D1B, INSRR, SSTR3, AC136616.1, LURAP1, TNFSF12-TNFSF13, ASAH1, ISL1, RTN2, SUDS3P1, DLL1, ADAMTS2,
ZDHHC7, HES2, AGBL5, ART2P, TRIML2, KRT8P30, TCP10L2, CFC1, NRROS, SLC1A7, RPL39P34, FBXL15, TATDN2, RPL4P5, LRRC37B, TRIM77BP, OPN1SW, MOB1B, PLAAT5, RAB31, LSMEM2, ANAPC10P1, OR6C64P, OR2W6P, PAK4,
ASB11, AC004069.1, RP3-520B18.1, AK6P1, RP11-313I2.5, YAE1, ABCB10P1, OR6C76, DUX4L34, FZD9, GPR3, STN1, OR4D10, NT5CP1, OR4E1, C16orf86, RP11-560O20.1, POU3F2, RPL23AP95, NACAP2, OR6C6, RP11-111F16.2, CSTF1, EEF1GP1, SMC1B
